Febrile seizure outside the age of 3 months to 6 years
Homo sapiens, Human Phenotype Ontology gene annotations

Any type of seizure (most often a generalized tonic-clonic seizure) occurring with fever (at least 38.0 degrees Celsius) but in the absence of central nervous system infection, severe metabolic disturbance or other alternative precipitant in people beyond the typical arrange of 3 months-6 years with no prior history of afebrile seizure.

Identifier: HP:0032895
Parent terms: is a Seizure precipitated by febrile infection

Genes with this phenotype in their diseases (1):
- KMT5B (lysine methyltransferase 5B): intellectual developmental disorder, autosomal dominant 51 (OMIM:617788, 1/7)
